myopia
Homo sapiens, Enrichr library OMIM Expanded

Set type: genes associated with a disease
Resource: http://www.omim.org/downloads

Genes (92):
ADCY1 ADCY2 ADCY5 ADORA2A ADRB2 AHR AIP AKAP13 APC ARHGEF4 ARNT AXIN2 BUB1 CAV1 CAV3 CCND1 CDK1 CDX2 CEBPA CGA CREB1 CREBBP CRHR1 CSNK2A1 CSNK2A2
CTBP1 CTNNB1 CXCR2 DRD1 DRD2 EGFR EP300 FOS FUS GIPC1 GNAI2 GNAQ GNAS GTF2B HDAC2 HMGA2 HNF1A HNF1B HNF4A HSP90AA1 IGF1R IQGAP1 JAK1 JAK2 KPNA2
LHB LHCGR MEN1 MYP1 MYP10 MYP11 MYP12 MYP15 MYP16 MYP2 MYP3 MYP4 MYP5 MYP7 MYP8 MYP9 NCOR2 NFKB1 NHERF1 NR2F1 OPRD1 PIK3R1 PLAG1 POU2F1 PPARA
PPP2CA PRKACA PTGIR PTK2 PTPN13 PTPRK PTPRU RELA RGS18 SCO2 SMAD1 STAT3 TFAP2A THRA TSHB TSHR VIPR1
